glutamyl-tRNA(Gln) amidotransferase complex
Homo sapiens, Gene Ontology annotations

A protein complex that possesses glutamyl-tRNA(Gln) amidotransferase activity, and therefore creates Gln-tRNA by amidating Glu-tRNA; usually composed of 3 subunits: A, B, and C. Note that the C subunit may not be required in all organisms.

Identifier: GO:0030956
Parent terms: is a intracellular protein-containing complex; is a catalytic complex
Aspect: cellular component
Evidence codes: IBA biological aspect of ancestor; IDA direct assay; IEA electronic annotation; IPI physical interaction

Genes annotated directly (3):
- GATB (glutamyl-tRNA amidotransferase subunit B): part of, IDA PMID:19805282; IPI PMID:19805282; IBA; IEA
- QRSL1 (glutaminyl-tRNA amidotransferase subunit QRSL1): part of, IDA PMID:19805282; IPI PMID:19805282; IEA; IBA
- GATC (glutamyl-tRNA amidotransferase subunit C): part of, IDA PMID:19805282; IPI PMID:19805282; IBA; IEA
